Phenotype: adult gut
Species: Drosophila melanogaster
Database: FlyBase phenotype annotations (phenotypic class, or the anatomical structure affected)
Description: Structure consisting of a simple epithelium surrounded by visceral muscles, nerves and tracheae. The adult gut is divided into the adult foregut, midgut and hindgut regions, based on developmental origin.
Identifier: FBbt:00007513
Parent terms: is a gut; part of adult alimentary canal
Child terms with annotated genes: adult foregut (10); adult midgut (134); adult proventriculus (9); adult hindgut (8); adult enterocyte (12)

Genes whose perturbation gives this phenotype (15):
- Atg16 (Autophagy-related 16): Atg16<d67> PMID:28982685; Atg16<d129> PMID:28982685; Atg16<MI00187> PMID:28982685
- Blm (Bloom syndrome helicase): Blm<N1> PMID:22183041
- CG12744 (uncharacterized protein): CG12744<GE13306> PMID:29074370
- chico (chico): chico<1> PMID:20976250
- Chsy (Chondroitin sulfate synthase): Chsy<2> PMID:40343906
- Gba1b (Glucocerebrosidase 1b): Gba1b<KO> PMID:38127816; Gba1b<D370S> PMID:39404383
- Hinfp (Histone H4 transcription factor): Hinfp<2> PMID:34620709
- LUBEL (Linear Ubiquitin E3 ligase): LUBEL<MB00197> (conditional) PMID:30026495
- mir-31a (mir-31a stem loop): mir-31a<KO> (conditional) PMID:41381577
- mir-34 (mir-34 stem loop): mir-34<null> (chemical conditional) PMID:41381577; mir-34<null> PMID:41381577
- Nazo (nazo): Nazo<KO> PMID:38335241
- PGRP-SD (Peptidoglycan recognition protein SD): PGRP-SD<sk1> PMID:30446385
- Rel (Relish): Rel<E20> PMID:30446385
- slo (slowpoke): slo<1> PMID:31438578
- usp (ultraspiracle): usp<2> (somatic clone) PMID:38096823

Further genes annotated to more specific terms (143):
EcR aux Src42A Wee1 ft Rnf146 dsh Madm sxc PGRP-LE per PXo tim Lam Chpf PEK kis Dad Vha16-1 sina Hand dor ovo arr Pngl
gig Ogg1 Pvf2 put ecd dind hpo cad Dronc key hh Cip4 Targ Apc drd Tao Usp12-46 Sox21a Delta tkv dpp PGRP-LC mir-bft Raf Pvr
TER94 bun Phb2 Gfat2 Myo31DF mys spen CG32547 Egfr PGRP-LB Der-1 Atg101 ct rk scny arm EMC1 cic Ets21C Cat Snx16 Bx ebd1 da pie
CkIalpha rumi Hr96 Sulf1 pnt AGO2 Gmd Mad Myt1 scb Uvrag neur lin-28 Piezo CG6420 H hkb sim mir-958 acs EMC3 Nrg Su(H) Dll wts
Diedel croc Tnks trr phyl Acbp6 Ret Phb1 mew HDAC6 vig2 rhea Tsc1 Ras85D vig Sox100B mei-41 GATAe Sap-r BubR1 Axn Dredd SH3PX1 LanA N
mtd CG9062 Pxn RpS3 pygo wg brm Six4 Atg9 Ilk Loxl2 bbg tor upd3 Sara Burs sav yki
